Gene list: TG(22:5(4Z,7Z,10Z,13Z,16Z)/20:5(5Z,8Z,11Z,14Z,17Z)/20:5(5Z,8Z,11Z,14Z,17Z))
Species: Homo sapiens
Database: Harmonizome dataset HMDB Metabolites of Enzymes
Link: http://www.hmdb.ca/metabolites/HMDB55121
Set type: metabolite
Association: protein-metabolite associations by manual literature curation
Measurement: association by literature curation

Genes (34):
- APOB (apolipoprotein B)
- APOE (apolipoprotein E)
- MTTP (microsomal triglyceride transfer protein)
- APOC3 (apolipoprotein C3)
- P4HB (prolyl 4-hydroxylase subunit beta)
- PNPLA4 (patatin like domain 4, phospholipase and triacylglycerol lipase)
- PNPLA3 (patatin like domain 3, 1-acylglycerol-3-phosphate O-acyltransferase)
- PLB1 (phospholipase B1)
- APOA5 (apolipoprotein A5)
- LIPG (lipase G, endothelial type)
- MOGAT1 (monoacylglycerol O-acyltransferase 1)
- CPT1A (carnitine palmitoyltransferase 1A)
- CEL (carboxyl ester lipase)
- APOA1 (apolipoprotein A1)
- MOGAT3 (monoacylglycerol O-acyltransferase 3)
- LIPE (lipase E, hormone sensitive type)
- SLC27A1 (solute carrier family 27 member 1)
- CETP (cholesteryl ester transfer protein)
- LPL (lipoprotein lipase)
- CD36 (CD36 molecule (CD36 blood group))
- LIPA (lipase A, lysosomal acid type)
- CPT1B (carnitine palmitoyltransferase 1B)
- CPT2 (carnitine palmitoyltransferase 2)
- MOGAT2 (monoacylglycerol O-acyltransferase 2)
- PNLIPRP1 (pancreatic lipase related protein 1)
- DGAT1 (diacylglycerol O-acyltransferase 1)
- PNLIP (pancreatic lipase)
- CES1 (carboxylesterase 1)
- DGAT2 (diacylglycerol O-acyltransferase 2)
- APOA4 (apolipoprotein A4)
- MGLL (monoglyceride lipase)
- PNLIPRP2 (pancreatic lipase related protein 2 (gene/pseudogene))
- LIPC (lipase C, hepatic type)
- LIPF (lipase F, gastric type)
